# Sensory placodes, Brain

Organism: Danio rerio
Source: singleCellBase
Tissue: Brain

Markers, PMID 33068532 (2):
- dlx3b (distal-less homeobox 3b)
- six1b (SIX homeobox 1b)

Papers: Emergence of Neuronal Diversity during Vertebrate Brain Development
